Histamine N-methyltransferase (HNMT)
Therapeutic Target Database, successful target

Gene: HNMT
Synonyms: Histamine-N-methyltransferase; HNMT; HMT
Class: Methyltransferase
EC number: EC 2.1.1.8
Function: Inactivates histamine by N-methylation. Plays an important role in degrading histamine and in regulating the airway response to histamine.

Drugs by highest clinical status
Approved: Amodiaquine (inhibitor); Diphenhydramine (inhibitor)
Phase 2: Metoprine (inhibitor)
Investigative: 4-(DIMETHYLAMINO)BUTYL IMIDOTHIOCARBAMATE (inhibitor); (L-)-S-adenosyl-L-homocysteine (inhibitor)
